GO term: oligosaccharyltransferase complex B
Species: Macaca mulatta
Database: Gene Ontology annotations
Description: An oligosaccharyltransferase complex that contains STT3B as the catalytic subunit.
Identifier: GO:0160227
Synonyms: OST-B
Parent terms: is a oligosaccharyltransferase complex
Aspect: cellular component
Evidence codes: IEA electronic annotation

Genes annotated directly: part of, IEA (7):
MAGT1, STT3B, RPN2, TMEM258, OST4, DAD1, RPN1
